Organism: Mus musculus
Source: Gene Ontology annotations
Aspect: biological process
Evidence codes: IEA electronic annotation; IMP mutant phenotype; ISO sequence orthology

Genes annotated directly (6):
- Bmp10 (bone morphogenetic protein 10): involved in, IEA; ISO
- Edn1 (endothelin 1): involved in, IEA; ISO
- Ep300 (E1A binding protein p300): involved in, ISO
- Mylk3 (myosin light chain kinase 3): involved in, ISO
- Prkd1 (protein kinase D1): involved in, ISO; IEA
- Prox1 (prospero homeobox 1): involved in, IMP PMID:19091769

GO term: positive regulation of sarcomere organization
Any process that increases the rate, frequency or extent of myofibril assembly by organization of muscle actomyosin into sarcomeres. The sarcomere is the repeating unit of a myofibril in a muscle cell, composed of an array of overlapping thick and thin filaments between two adjacent Z discs.
Identifier: GO:0060298
Synonyms: positive regulation of sarcomere organisation
Parent terms: is a positive regulation of striated muscle cell differentiation; is a positive regulation of cytoskeleton organization; is a regulation of sarcomere organization; is a positive regulation of supramolecular fiber organization
Regulates: positively regulates sarcomere organization
